Hyperferritinaemia
Homo sapiens, Enrichr library DisGeNET

Set type: genes associated with a disease
Resource: https://www.disgenet.org

Genes (19):
STXBP2, SLC7A7, HBB, STEAP3, FTH1, GLRX5, PKLR, SLC25A38, PRF1, BCS1L, NLRC4, HAMP, CP, HJV, FTL, SLC40A1, HFE, PUS1, TFR2
